Organism: Homo sapiens
Source: Rat Genome Database disease ontology annotations
Evidence codes: EXP inferred from experiment

Genes annotated directly (1):
- SMO (smoothened, frizzled class receptor): EXP from CTD PMID:24859340

Disease: Maxillary Neoplasms
Cancer or tumors of the MAXILLA or upper jaw.
Identifier: DOID:9002201
Synonyms: maxillary neoplasm
Parent terms: is a Maxillary Diseases; is a Jaw Neoplasms
